Relations of Homo sapiens CEP164 in curated interaction databases, through Pathway Commons

CEP164 interacts with AATF (IntAct/BioGRID) [PMID 26638075]; ACRBP (BioGRID) [PMID 33961781]; ADAMTS17 (BioGRID) [PMID 33961781]; AGBL4 (BioGRID) [PMID 33961781]; ANAPC10 (HPRD) [PMID 16055720]; APBB1 (HPRD) [PMID 16055720]; ATR (BioGRID) [PMID 18283122]; ATRIP (BioGRID) [PMID 18283122]; BBS7 (IntAct/BioGRID) [PMID 28514442, 33961781]; BICD1 (BioGRID) [PMID 28718761]; BORCS6 (BioGRID) [PMID 34079125]; BSCL2 (BioGRID) [PMID 33961781]; BTF3 (IntAct/BioGRID) [PMID 26638075]; C1orf131 (IntAct/BioGRID) [PMID 26638075]; CAPN1 (IntAct/BioGRID) [PMID 26638075]; CCDC120 (IntAct) [PMID 28422092]; CCDC92 (IntAct/BioGRID) [PMID 22863007]; CDC16 (IntAct/BioGRID) [PMID 28514442, 33961781]; CDK5RAP2 (IntAct) [PMID 35709258]; CEBPZ (IntAct/BioGRID) [PMID 26638075]; CELA1 (IntAct/BioGRID) [PMID 28514442, 33961781]; CEP128 (IntAct/BioGRID) [PMID 26638075]; CEP135 (BioGRID) [PMID 34079125]; CEP63 (IntAct) [PMID 35709258]; CEP89 (IntAct/BioGRID) [PMID 26638075].
CEP164 interacts with CETN1 (BioGRID) [PMID 32060285]; CFAP184 (BioGRID) [PMID 33961781]; CHEK1 (IntAct) [PMID 22863007]; CLP1 (IntAct/BioGRID) [PMID 32296183]; COP1 (IntAct/BioGRID) [PMID 28514442, 33961781]; CRYL1 (IntAct/BioGRID) [PMID 28514442, 33961781]; CSRP2 (IntAct/BioGRID) [PMID 26638075]; CTSB (IntAct/BioGRID) [PMID 26638075]; DBT (IntAct/BioGRID) [PMID 26638075]; DDX23 (IntAct/BioGRID) [PMID 26638075]; DDX24 (IntAct/BioGRID) [PMID 26638075]; DDX47 (IntAct/BioGRID) [PMID 26638075]; DDX56 (IntAct/BioGRID) [PMID 26638075]; DISC1 (BioGRID) [PMID 33961781]; DNAJB6 (IntAct/BioGRID) [PMID 26638075]; DUSP16 (BioGRID) [PMID 33961781]; DVL3 (IntAct/BioGRID) [PMID 22863007]; EBNA1BP2 (IntAct/BioGRID) [PMID 26638075]; ECH1 (IntAct/BioGRID) [PMID 26638075]; ECT2 (BioGRID) [PMID 31586073]; EFHD1 (BioGRID) [PMID 33961781]; ELAVL1 (BioGRID) [PMID 19322201]; ESR1 (IntAct/BioGRID) [PMID 31527615]; GAS7 (HPRD) [PMID 16055720]; GLUD2 (IntAct/BioGRID) [PMID 26638075].
CEP164 interacts with GPX1 (IntAct/BioGRID) [PMID 26638075]; GUSBP5 (BioGRID) [PMID 33961781]; GYS1 (BioGRID) [PMID 35271311]; HNRNPH1 (BioGRID) [PMID 26760575]; HOOK2 (IntAct) [PMID 34882091]; HSPA9 (IntAct/BioGRID) [PMID 30021884]; HSPD1 (IntAct/BioGRID) [PMID 30021884]; IDH3B (IntAct/BioGRID) [PMID 26638075]; IFT88 (BioGRID) [PMID 28625565]; INVS (BioGRID) [PMID 22863007]; ITCH (HPRD) [PMID 16055720]; KAT5 (IntAct) [PMID 22863007]; KRT19 (BioGRID) [PMID 34079125]; KRT2 (BioGRID) [PMID 33961781]; KRT222 (BioGRID) [PMID 33961781]; KRT38 (BioGRID) [PMID 33961781]; LDHD (IntAct/BioGRID) [PMID 26496610]; LIPH (IntAct/BioGRID) [PMID 26186194, 28514442, 33961781]; LONP1 (IntAct/BioGRID) [PMID 26638075]; LYPD4 (BioGRID) [PMID 33961781]; LZTS2 (BioGRID) [PMID 29395067]; MAPK14 (BioGRID) [PMID 21988832]; MFHAS1 (BioGRID) [PMID 33961781]; MOV10 (BioGRID) [PMID 22658674]; MTPN (IntAct/BioGRID) [PMID 26638075].
CEP164 interacts with NCAPH2 (IntAct/BioGRID) [PMID 28514442, 33961781]; NCBP3 (IntAct/BioGRID) [PMID 26638075]; NCKAP5 (BioGRID) [PMID 33961781]; NDC80 (BioGRID) [PMID 34079125]; NEDD4 (HPRD) [PMID 16055720]; NIN (IntAct/BioGRID) [PMID 26638075]; NKRF (IntAct/BioGRID) [PMID 26638075]; NMD3 (IntAct/BioGRID) [PMID 26638075]; NOL11 (IntAct/BioGRID) [PMID 26638075]; NPHP1 (BioGRID) [PMID 22863007]; NPHP3 (IntAct/BioGRID) [PMID 22863007]; NPHP4 (BioGRID) [PMID 22863007]; NSUN2 (IntAct/BioGRID) [PMID 26638075]; NUP205 (IntAct/BioGRID) [PMID 26638075]; NVL (IntAct/BioGRID) [PMID 26638075]; OFD1 (IntAct/BioGRID) [PMID 26638075]; PCM1 (IntAct/BioGRID) [PMID 26638075, 34079125]; PDCD11 (IntAct/BioGRID) [PMID 26638075]; PDS5B (IntAct/BioGRID) [PMID 26638075]; PEF1 (IntAct/BioGRID) [PMID 26638075]; PIN1 (HPRD) [PMID 16055720]; PLEKHA5 (HPRD) [PMID 16055720]; PPM1F (IntAct/BioGRID) [PMID 26638075]; PQBP1 (HPRD) [PMID 16055720]; PRPF40A (HPRD) [PMID 16055720].
CEP164 interacts with RALBP1 (IntAct/BioGRID) [PMID 28514442, 33961781]; RASGRP1 (BioGRID) [PMID 35271311]; RBFOX2 (IntAct/BioGRID) [PMID 26638075]; RET (BioGRID) [PMID 26638075, 34079125]; RFC2 (IntAct/BioGRID) [PMID 26638075]; RNASEH2B (IntAct/BioGRID) [PMID 26496610]; RNPS1 (BioGRID) [PMID 33961781]; RPF2 (IntAct/BioGRID) [PMID 26638075]; RPP38 (IntAct/BioGRID) [PMID 26638075]; SASS6 (BioGRID) [PMID 34079125]; SDCCAG8 (IntAct) [PMID 22863007]; SENP3 (IntAct/BioGRID) [PMID 26638075]; SHMT2 (BioGRID) [PMID 22658674]; SLC25A18 (BioGRID) [PMID 33961781]; SLC51A (BioGRID) [PMID 26496610]; SMURF1 (HPRD) [PMID 16055720]; SNAPC4 (BioGRID) [PMID 33961781]; SNU13 (IntAct/BioGRID) [PMID 26638075]; SOCS7 (BioGRID) [PMID 33961781]; SRSF10 (IntAct/BioGRID) [PMID 26638075]; SRSF2 (IntAct/BioGRID) [PMID 22863007, 26638075]; SSR3 (IntAct/BioGRID) [PMID 26638075]; SSRP1 (IntAct/BioGRID) [PMID 26638075]; STX8 (IntAct/BioGRID) [PMID 26638075]; SUPT16H (IntAct/BioGRID) [PMID 26638075].
CEP164 interacts with SYCE3 (IntAct/BioGRID) [PMID 28514442, 33961781]; SYNE3 (BioGRID) [PMID 34079125]; TAFA3 (IntAct/BioGRID) [PMID 28514442, 33961781]; TBL3 (IntAct/BioGRID) [PMID 26638075]; THSD4 (IntAct/BioGRID) [PMID 28514442, 33961781]; TIMM23B (IntAct/BioGRID) [PMID 26638075]; TNIP2 (IntAct/BioGRID) [PMID 30561431]; TOP2B (IntAct/BioGRID) [PMID 26638075]; TP53 (BioGRID) [PMID 19197159]; TRA2B (IntAct/BioGRID) [PMID 26638075]; TRIM52 (BioGRID) [PMID 33961781]; TTBK2 (IntAct/BioGRID) [PMID 22863007, 28625565, 33961781]; TUBG1 (BioGRID) [PMID 32060285]; UBC (BioGRID) [PMID 23314748]; USP36 (IntAct/BioGRID) [PMID 26638075]; VN1R5 (IntAct/BioGRID) [PMID 26638075]; WBP4 (HPRD) [PMID 16055720]; WDR3 (IntAct/BioGRID) [PMID 26638075]; WWOX (HPRD) [PMID 16055720]; XPA (BioGRID) [PMID 19197159]; YY1 (IntAct/BioGRID) [PMID 26638075]; ZNF326 (IntAct/BioGRID) [PMID 26638075].
CEP164 is in a complex with CCDC92 (CORUM) [PMID 22863007]; DZIP1 (CORUM) [PMID 23955340]; TTBK2 (CORUM) [PMID 22863007].